Organism: Saccharomyces cerevisiae S288C
Source: Saccharomyces Genome Database phenotype annotations (part 5 of 7)

Genes whose perturbation gives this phenotype, continued:
- BRO1 (Bro1p): null, homozygous diploid, systematic mutation set, pooled mutants subject to three cycles of growth to post-dia, 2-fold or greater decreased survival after the treatment PMID:20963216
- REG1: null, homozygous diploid, systematic mutation set, mutant displays greatly reduced growth in rich medium after exposure to air-drying stress for one da PMID:18224659
- MTQ2: null, homozygous diploid, systematic mutation set, mutant displays greatly reduced growth in rich medium after exposure to air-drying stress for one da PMID:18224659
- TSR2 (Tsr2p): null, homozygous diploid, systematic mutation set, mutant displays greatly reduced growth in rich medium after exposure to air-drying stress for one da PMID:18224659; null, systematic mutation set, less than 10% viability after dehydration stress PMID:22181064
- YDR290W: null, homozygous diploid, systematic mutation set, pooled mutants subject to three cycles of growth to post-dia, 2-fold or greater decreased survival after the treatment PMID:20963216
- PHO23: null, homozygous diploid, systematic mutation set, pooled mutants subject to three cycles of growth to post-dia, 2-fold or greater decreased survival after the treatment PMID:20963216
- EXO5: null, homozygous diploid, systematic mutation set, mutant displays greatly reduced growth in rich medium after exposure to air-drying stress for one da PMID:18224659
- SAC7: null, homozygous diploid, systematic mutation set, pooled mutants subject to three cycles of growth to post-dia, 2-fold or greater decreased survival after the treatment PMID:20963216
- VPS4: null, homozygous diploid, systematic mutation set, pooled mutants subject to three cycles of growth to post-dia, 2-fold or greater decreased survival after the treatment PMID:20963216
- CTK3: null, homozygous diploid, systematic mutation set, mutant displays greatly reduced growth in rich medium after exposure to air-drying stress for one da PMID:18224659
- MTF2 (Mtf2p): null, systematic mutation set, less than 10% viability after dehydration stress PMID:22181064
- DBP7: null, homozygous diploid, systematic mutation set, mutant displays greatly reduced growth in rich medium after exposure to air-drying stress for one da PMID:18224659
- BEM1: null, homozygous diploid, systematic mutation set, mutant displays greatly reduced growth in rich medium after exposure to air-drying stress for one da PMID:18224659
- PRS3: null, homozygous diploid, systematic mutation set, mutant displays greatly reduced growth in rich medium after exposure to air-drying stress for one da PMID:18224659
- ISY1: null, homozygous diploid, systematic mutation set, pooled mutants subject to three cycles of growth to post-dia, 2-fold or greater decreased survival after the treatment PMID:20963216
- PPT2: null, homozygous diploid, systematic mutation set, pooled mutants subject to three cycles of growth to post-dia, 2-fold or greater decreased survival after the treatment PMID:20963216
- VRP1: null, homozygous diploid, systematic mutation set, mutant displays greatly reduced growth in rich medium after exposure to air-drying stress for one da PMID:18224659
- VPS28: null, homozygous diploid, systematic mutation set, pooled mutants subject to three cycles of growth to post-dia, 2-fold or greater decreased survival after the treatment PMID:20963216
- LOC1: null, homozygous diploid, systematic mutation set, mutant displays greatly reduced growth in rich medium after exposure to air-drying stress for one da PMID:18224659
- MRPS8: null, homozygous diploid, systematic mutation set, pooled mutants subject to three cycles of growth to post-dia, 2-fold or greater decreased survival after the treatment PMID:20963216; null, systematic mutation set, less than 10% viability after dehydration stress PMID:22181064
- BSD2: null, homozygous diploid, systematic mutation set, pooled mutants subject to three cycles of growth to post-dia, 2-fold or greater decreased survival after the treatment PMID:20963216
- MSM1 (methionine--tRNA ligase MSM1): null, homozygous diploid, systematic mutation set, mutant displays greatly reduced growth in rich medium after exposure to air-drying stress for one da PMID:18224659; null, homozygous diploid, systematic mutation set, pooled mutants subject to three cycles of growth to post-dia, 2-fold or greater decreased survival after the treatment PMID:20963216
- FPR1: null, homozygous diploid, systematic mutation set, pooled mutants subject to three cycles of growth to post-dia, 2-fold or greater decreased survival after the treatment PMID:20963216
- COA6: null, homozygous diploid, systematic mutation set, pooled mutants subject to three cycles of growth to post-dia, 2-fold or greater decreased survival after the treatment PMID:20963216
- MRPL32: null, homozygous diploid, systematic mutation set, mutant displays greatly reduced growth in rich medium after exposure to air-drying stress for one da PMID:18224659
- MGR2 (Mgr2p): null, homozygous diploid, systematic mutation set, pooled mutants subject to three cycles of growth to post-dia, 2-fold or greater decreased survival after the treatment PMID:20963216
- SPT8: null, homozygous diploid, systematic mutation set, pooled mutants subject to three cycles of growth to post-dia, 2-fold or greater decreased survival after the treatment PMID:20963216
- YLR428C: null, systematic mutation set, less than 10% viability after dehydration stress PMID:22181064
- SWR1: null, homozygous diploid, systematic mutation set, pooled mutants subject to three cycles of growth to post-dia, 2-fold or greater decreased survival after the treatment PMID:20963216
- TCB3 (Tcb3p): null, homozygous diploid, systematic mutation set, pooled mutants subject to three cycles of growth to post-dia, 2-fold or greater decreased survival after the treatment PMID:20963216
- THI6: null, homozygous diploid, systematic mutation set, pooled mutants subject to three cycles of growth to post-dia, 2-fold or greater decreased survival after the treatment PMID:20963216
- SNF6: null, homozygous diploid, systematic mutation set, mutant displays greatly reduced growth in rich medium after exposure to air-drying stress for one da PMID:18224659
- APQ13: null, homozygous diploid, systematic mutation set, mutant displays greatly reduced growth in rich medium after exposure to air-drying stress for one da PMID:18224659
- SPO7: null, classical genetics, stationary | desiccated (14days), viability of the stationary-phase null mutant desiccated for 14 days is much lower than that of wt c PMID:33167888
- COX6: null, homozygous diploid, systematic mutation set, pooled mutants subject to three cycles of growth to post-dia, 2-fold or greater decreased survival after the treatment PMID:20963216
- YMR158W-B: null, homozygous diploid, systematic mutation set, pooled mutants subject to three cycles of growth to post-dia, 2-fold or greater decreased survival after the treatment PMID:20963216
- SNF1: null, homozygous diploid, systematic mutation set, mutant displays greatly reduced growth in rich medium after exposure to air-drying stress for one da PMID:18224659; null, classical genetics, cultures grown to saturation and then desiccated, reduction in viability; 5-fold PMID:21840858
- RPN10 (proteasome regulatory particle base subunit RPN10): null, homozygous diploid, systematic mutation set, pooled mutants subject to three cycles of growth to post-dia, 2-fold or greater decreased survival after the treatment PMID:20963216
- STP22: null, homozygous diploid, systematic mutation set, mutant displays greatly reduced growth in rich medium after exposure to air-drying stress for one da PMID:18224659; null, homozygous diploid, systematic mutation set, pooled mutants subject to three cycles of growth to post-dia, 2-fold or greater decreased survival after the treatment PMID:20963216
- SKY1: null, homozygous diploid, systematic mutation set, pooled mutants subject to three cycles of growth to post-dia, 2-fold or greater decreased survival after the treatment PMID:20963216
- VMA1: null, homozygous diploid, systematic mutation set, mutant displays greatly reduced growth in rich medium after exposure to air-drying stress for one da PMID:18224659
- MRPL13 (mitochondrial 54S ribosomal protein mL50 MRPL13): null, homozygous diploid, systematic mutation set, pooled mutants subject to three cycles of growth to post-dia, 2-fold or greater decreased survival after the treatment PMID:20963216; null, systematic mutation set, less than 10% viability after dehydration stress PMID:22181064
- BCK1: null, classical genetics, mutants grown to post-diauxic phase and then subject to desi, severely affected with 10-34% survival after desiccation PMID:20963216; null, homozygous diploid, systematic mutation set, pooled mutants subject to three cycles of growth to post-dia, 2-fold or greater decreased survival after the treatment PMID:20963216
- DHH1: null, homozygous diploid, systematic mutation set, mutant displays greatly reduced growth in rich medium after exposure to air-drying stress for one da PMID:18224659
- BRE1 (E3 ubiquitin-protein ligase BRE1): null, homozygous diploid, systematic mutation set, pooled mutants subject to three cycles of growth to post-dia, 2-fold or greater decreased survival after the treatment PMID:20963216
- VAC7: null, homozygous diploid, systematic mutation set, mutant displays greatly reduced growth in rich medium after exposure to air-drying stress for one da PMID:18224659; null, homozygous diploid, systematic mutation set, pooled mutants subject to three cycles of growth to post-dia, 2-fold or greater decreased survival after the treatment PMID:20963216
- YDR230W: null, homozygous diploid, systematic mutation set, pooled mutants subject to three cycles of growth to post-dia, 2-fold or greater decreased survival after the treatment PMID:20963216
- VPS30: null, homozygous diploid, systematic mutation set, pooled mutants subject to three cycles of growth to post-dia, 2-fold or greater decreased survival after the treatment PMID:20963216
- PET191: null, homozygous diploid, systematic mutation set, pooled mutants subject to three cycles of growth to post-dia, 2-fold or greater decreased survival after the treatment PMID:20963216
- COQ4 (ubiquinone biosynthesis protein COQ4): null, homozygous diploid, systematic mutation set, pooled mutants subject to three cycles of growth to post-dia, 2-fold or greater decreased survival after the treatment PMID:20963216; null, systematic mutation set, less than 10% viability after dehydration stress PMID:22181064
- LGE1: null, homozygous diploid, systematic mutation set, pooled mutants subject to three cycles of growth to post-dia, 2-fold or greater decreased survival after the treatment PMID:20963216
- ATP10: null, homozygous diploid, systematic mutation set, pooled mutants subject to three cycles of growth to post-dia, 2-fold or greater decreased survival after the treatment PMID:20963216
- YCR087W: null, homozygous diploid, systematic mutation set, pooled mutants subject to three cycles of growth to post-dia, 2-fold or greater decreased survival after the treatment PMID:20963216
- SHY1: null, homozygous diploid, systematic mutation set, pooled mutants subject to three cycles of growth to post-dia, 2-fold or greater decreased survival after the treatment PMID:20963216
- COX19: null, homozygous diploid, systematic mutation set, pooled mutants subject to three cycles of growth to post-dia, 2-fold or greater decreased survival after the treatment PMID:20963216; null, systematic mutation set, less than 10% viability after dehydration stress PMID:22181064
- FMT1: null, homozygous diploid, systematic mutation set, pooled mutants subject to three cycles of growth to post-dia, 2-fold or greater decreased survival after the treatment PMID:20963216
- FPS1: null, homozygous diploid, systematic mutation set, pooled mutants subject to three cycles of growth to post-dia, 2-fold or greater decreased survival after the treatment PMID:20963216
- SPT21: null, homozygous diploid, systematic mutation set, pooled mutants subject to three cycles of growth to post-dia, 2-fold or greater decreased survival after the treatment PMID:20963216
- SMY2 (Smy2p): null, systematic mutation set, less than 10% viability after dehydration stress PMID:22181064
- DUF1: null, homozygous diploid, systematic mutation set, pooled mutants subject to three cycles of growth to post-dia, 2-fold or greater decreased survival after the treatment PMID:20963216
- RPL9A: null, homozygous diploid, systematic mutation set, pooled mutants subject to three cycles of growth to post-dia, 2-fold or greater decreased survival after the treatment PMID:20963216
- FUN14: null, homozygous diploid, systematic mutation set, mutant displays greatly reduced growth in rich medium after exposure to air-drying stress for one da PMID:18224659
- QCR2: null, homozygous diploid, systematic mutation set, pooled mutants subject to three cycles of growth to post-dia, 2-fold or greater decreased survival after the treatment PMID:20963216
- UBX2: null, classical genetics, mutants grown to post-diauxic phase and then subject to desi, severely affected with 10-34% survival after desiccation PMID:20963216; null, homozygous diploid, systematic mutation set, pooled mutants subject to three cycles of growth to post-dia, 2-fold or greater decreased survival after the treatment PMID:20963216
- CTA1: null, classical genetics, cultures grown to saturation and then desiccated, reduction in viability; 5-fold PMID:21840858
- RMR1: null, homozygous diploid, systematic mutation set, pooled mutants subject to three cycles of growth to post-dia, 2-fold or greater decreased survival after the treatment PMID:20963216
- SCD6: null, homozygous diploid, systematic mutation set, pooled mutants subject to three cycles of growth to post-dia, 2-fold or greater decreased survival after the treatment PMID:20963216
- RPL16B: null, homozygous diploid, systematic mutation set, mutant displays greatly reduced growth in rich medium after exposure to air-drying stress for one da PMID:18224659
- YNL184C: null, homozygous diploid, systematic mutation set, mutant displays greatly reduced growth in rich medium after exposure to air-drying stress for one da PMID:18224659; null, homozygous diploid, systematic mutation set, pooled mutants subject to three cycles of growth to post-dia, 2-fold or greater decreased survival after the treatment PMID:20963216
- ATP25: null, homozygous diploid, systematic mutation set, pooled mutants subject to three cycles of growth to post-dia, 2-fold or greater decreased survival after the treatment PMID:20963216
- ATG1: null, homozygous diploid, systematic mutation set, pooled mutants subject to three cycles of growth to post-dia, 2-fold or greater decreased survival after the treatment PMID:20963216
- CTP1: null, homozygous diploid, systematic mutation set, pooled mutants subject to three cycles of growth to post-dia, 2-fold or greater decreased survival after the treatment PMID:20963216
- FAB1: null, homozygous diploid, systematic mutation set, mutant displays greatly reduced growth in rich medium after exposure to air-drying stress for one da PMID:18224659
- SWS2: null, systematic mutation set, less than 10% viability after dehydration stress PMID:22181064
- KSP1: null, classical genetics, mutants grown to post-diauxic phase and then subject to desi, severely affected with 10-34% survival after desiccation PMID:20963216; null, homozygous diploid, systematic mutation set, pooled mutants subject to three cycles of growth to post-dia, 2-fold or greater decreased survival after the treatment PMID:20963216
- UBP6: null, homozygous diploid, systematic mutation set, pooled mutants subject to three cycles of growth to post-dia, 2-fold or greater decreased survival after the treatment PMID:20963216
- MNE1: null, homozygous diploid, systematic mutation set, pooled mutants subject to three cycles of growth to post-dia, 2-fold or greater decreased survival after the treatment PMID:20963216
- DRS2: null, homozygous diploid, systematic mutation set, pooled mutants subject to three cycles of growth to post-dia, 2-fold or greater decreased survival after the treatment PMID:20963216
- MRX15: null, homozygous diploid, systematic mutation set, pooled mutants subject to three cycles of growth to post-dia, 2-fold or greater decreased survival after the treatment PMID:20963216
- CBC2: null, homozygous diploid, systematic mutation set, mutant displays greatly reduced growth in rich medium after exposure to air-drying stress for one da PMID:18224659
- TOM70: null, homozygous diploid, systematic mutation set, pooled mutants subject to three cycles of growth to post-dia, 2-fold or greater decreased survival after the treatment PMID:20963216
- GEP5: null, homozygous diploid, systematic mutation set, mutant displays greatly reduced growth in rich medium after exposure to air-drying stress for one da PMID:18224659
- PEX3: null, homozygous diploid, systematic mutation set, pooled mutants subject to three cycles of growth to post-dia, 2-fold or greater decreased survival after the treatment PMID:20963216
- YJL022W: null, homozygous diploid, systematic mutation set, mutant displays greatly reduced growth in rich medium after exposure to air-drying stress for one da PMID:18224659; null, homozygous diploid, systematic mutation set, pooled mutants subject to three cycles of growth to post-dia, 2-fold or greater decreased survival after the treatment PMID:20963216
- MRPL39: null, homozygous diploid, systematic mutation set, pooled mutants subject to three cycles of growth to post-dia, 2-fold or greater decreased survival after the treatment PMID:20963216
- ATG21: null, homozygous diploid, systematic mutation set, pooled mutants subject to three cycles of growth to post-dia, 2-fold or greater decreased survival after the treatment PMID:20963216
- TPD3: null, homozygous diploid, systematic mutation set, mutant displays greatly reduced growth in rich medium after exposure to air-drying stress for one da PMID:18224659
- YFH7: null, homozygous diploid, systematic mutation set, pooled mutants subject to three cycles of growth to post-dia, 2-fold or greater decreased survival after the treatment PMID:20963216
- GPP1: null, classical genetics, mutants grown to post-diauxic phase and then subject to desi, severely affected with 10-34% survival after desiccation PMID:20963216; null, homozygous diploid, systematic mutation set, pooled mutants subject to three cycles of growth to post-dia, 2-fold or greater decreased survival after the treatment PMID:20963216
- ATP23: null, homozygous diploid, systematic mutation set, pooled mutants subject to three cycles of growth to post-dia, 2-fold or greater decreased survival after the treatment PMID:20963216
- IRC25: null, homozygous diploid, systematic mutation set, pooled mutants subject to three cycles of growth to post-dia, 2-fold or greater decreased survival after the treatment PMID:20963216
- VPS9: null, homozygous diploid, systematic mutation set, mutant displays greatly reduced growth in rich medium after exposure to air-drying stress for one da PMID:18224659; null, homozygous diploid, systematic mutation set, pooled mutants subject to three cycles of growth to post-dia, 2-fold or greater decreased survival after the treatment PMID:20963216
- MRM1: null, homozygous diploid, systematic mutation set, pooled mutants subject to three cycles of growth to post-dia, 2-fold or greater decreased survival after the treatment PMID:20963216
- YDR010C: null, systematic mutation set, less than 10% viability after dehydration stress PMID:22181064
- MRPL25 (mitochondrial 54S ribosomal protein mL59 MRPL25): null, homozygous diploid, systematic mutation set, mutant displays greatly reduced growth in rich medium after exposure to air-drying stress for one da PMID:18224659; null, homozygous diploid, systematic mutation set, pooled mutants subject to three cycles of growth to post-dia, 2-fold or greater decreased survival after the treatment PMID:20963216
- YLR111W: null, homozygous diploid, systematic mutation set, pooled mutants subject to three cycles of growth to post-dia, 2-fold or greater decreased survival after the treatment PMID:20963216
- PLB1: null, systematic mutation set, less than 10% viability after dehydration stress PMID:22181064
- MNR2: null, homozygous diploid, systematic mutation set, pooled mutants subject to three cycles of growth to post-dia, 2-fold or greater decreased survival after the treatment PMID:20963216
- MRPL24 (mitochondrial 54S ribosomal protein bL28m MRPL24): null, homozygous diploid, systematic mutation set, pooled mutants subject to three cycles of growth to post-dia, 2-fold or greater decreased survival after the treatment PMID:20963216
- MRPL4: null, systematic mutation set, less than 10% viability after dehydration stress PMID:22181064
- YNL089C: null, homozygous diploid, systematic mutation set, pooled mutants subject to three cycles of growth to post-dia, 2-fold or greater decreased survival after the treatment PMID:20963216
- MMS1: null, homozygous diploid, systematic mutation set, mutant displays greatly reduced growth in rich medium after exposure to air-drying stress for one da PMID:18224659; null, homozygous diploid, systematic mutation set, pooled mutants subject to three cycles of growth to post-dia, 2-fold or greater decreased survival after the treatment PMID:20963216
- GSF2: null, homozygous diploid, systematic mutation set, mutant displays greatly reduced growth in rich medium after exposure to air-drying stress for one da PMID:18224659
- BST1: null, homozygous diploid, systematic mutation set, mutant displays greatly reduced growth in rich medium after exposure to air-drying stress for one da PMID:18224659
- BTS1: null, systematic mutation set, less than 10% viability after dehydration stress PMID:22181064
- ATG3: null, homozygous diploid, systematic mutation set, pooled mutants subject to three cycles of growth to post-dia, 2-fold or greater decreased survival after the treatment PMID:20963216
- COX12: null, homozygous diploid, systematic mutation set, pooled mutants subject to three cycles of growth to post-dia, 2-fold or greater decreased survival after the treatment PMID:20963216
- CEM1: null, homozygous diploid, systematic mutation set, mutant displays greatly reduced growth in rich medium after exposure to air-drying stress for one da PMID:18224659
- YDR250C: null, homozygous diploid, systematic mutation set, pooled mutants subject to three cycles of growth to post-dia, 2-fold or greater decreased survival after the treatment PMID:20963216
- CKB2: null, homozygous diploid, systematic mutation set, pooled mutants subject to three cycles of growth to post-dia, 2-fold or greater decreased survival after the treatment PMID:20963216
- MRPL10 (mitochondrial 54S ribosomal protein uL15m MRPL10): null, homozygous diploid, systematic mutation set, mutant displays greatly reduced growth in rich medium after exposure to air-drying stress for one da PMID:18224659
- NST1: null, homozygous diploid, systematic mutation set, pooled mutants subject to three cycles of growth to post-dia, 2-fold or greater decreased survival after the treatment PMID:20963216
- SNT309: null, homozygous diploid, systematic mutation set, mutant displays greatly reduced growth in rich medium after exposure to air-drying stress for one da PMID:18224659
- OST3 (dolichyl-diphosphooligosaccharide--protein glycotransferase OST3): null, homozygous diploid, systematic mutation set, pooled mutants subject to three cycles of growth to post-dia, 2-fold or greater decreased survival after the treatment PMID:20963216
- SEM1: null, homozygous diploid, systematic mutation set, pooled mutants subject to three cycles of growth to post-dia, 2-fold or greater decreased survival after the treatment PMID:20963216; null, systematic mutation set, less than 10% viability after dehydration stress PMID:22181064
- YMR158C-A: null, systematic mutation set, less than 10% viability after dehydration stress PMID:22181064
- MSF1: null, homozygous diploid, systematic mutation set, mutant displays greatly reduced growth in rich medium after exposure to air-drying stress for one da PMID:18224659; null, systematic mutation set, less than 10% viability after dehydration stress PMID:22181064
- IWR1: null, homozygous diploid, systematic mutation set, mutant displays greatly reduced growth in rich medium after exposure to air-drying stress for one da PMID:18224659
- VMA3: null, homozygous diploid, systematic mutation set, mutant displays greatly reduced growth in rich medium after exposure to air-drying stress for one da PMID:18224659
- NAT3: null, homozygous diploid, systematic mutation set, mutant displays greatly reduced growth in rich medium after exposure to air-drying stress for one da PMID:18224659
- ATG5: null, homozygous diploid, systematic mutation set, pooled mutants subject to three cycles of growth to post-dia, 2-fold or greater decreased survival after the treatment PMID:20963216
- RRG8: null, homozygous diploid, systematic mutation set, mutant displays greatly reduced growth in rich medium after exposure to air-drying stress for one da PMID:18224659
- SDH2: null, homozygous diploid, systematic mutation set, pooled mutants subject to three cycles of growth to post-dia, 2-fold or greater decreased survival after the treatment PMID:20963216
- COX5A: null, homozygous diploid, systematic mutation set, pooled mutants subject to three cycles of growth to post-dia, 2-fold or greater decreased survival after the treatment PMID:20963216
- VAM7: null, homozygous diploid, systematic mutation set, pooled mutants subject to three cycles of growth to post-dia, 2-fold or greater decreased survival after the treatment PMID:20963216
- HAL9: null, homozygous diploid, systematic mutation set, pooled mutants subject to three cycles of growth to post-dia, 2-fold or greater decreased survival after the treatment PMID:20963216
- ARP1: null, homozygous diploid, systematic mutation set, pooled mutants subject to three cycles of growth to post-dia, 2-fold or greater decreased survival after the treatment PMID:20963216
- HFI1: null, homozygous diploid, systematic mutation set, mutant displays greatly reduced growth in rich medium after exposure to air-drying stress for one da PMID:18224659
- YJL120W: null, homozygous diploid, systematic mutation set, pooled mutants subject to three cycles of growth to post-dia, 2-fold or greater decreased survival after the treatment PMID:20963216
- ATG9: null, homozygous diploid, systematic mutation set, pooled mutants subject to three cycles of growth to post-dia, 2-fold or greater decreased survival after the treatment PMID:20963216
- RPS11B: null, homozygous diploid, systematic mutation set, pooled mutants subject to three cycles of growth to post-dia, 2-fold or greater decreased survival after the treatment PMID:20963216
- MAK31: null, homozygous diploid, systematic mutation set, pooled mutants subject to three cycles of growth to post-dia, 2-fold or greater decreased survival after the treatment PMID:20963216
- RPB9: null, homozygous diploid, systematic mutation set, mutant displays greatly reduced growth in rich medium after exposure to air-drying stress for one da PMID:18224659
- MIS1: null, homozygous diploid, systematic mutation set, pooled mutants subject to three cycles of growth to post-dia, 2-fold or greater decreased survival after the treatment PMID:20963216
- SAP30: null, homozygous diploid, systematic mutation set, mutant displays greatly reduced growth in rich medium after exposure to air-drying stress for one da PMID:18224659; null, homozygous diploid, systematic mutation set, pooled mutants subject to three cycles of growth to post-dia, 2-fold or greater decreased survival after the treatment PMID:20963216
- YPR130C: null, homozygous diploid, systematic mutation set, pooled mutants subject to three cycles of growth to post-dia, 2-fold or greater decreased survival after the treatment PMID:20963216
- HUR1: null, homozygous diploid, systematic mutation set, mutant displays greatly reduced growth in rich medium after exposure to air-drying stress for one da PMID:18224659

Phenotype: desiccation resistance: decreased
The level of resistance to air-drying or desiccation stress.
Child terms with annotated genes: desiccation resistance: decreased (sirolimus) (1); desiccation resistance: decreased (potassium chloride) (1)
